Transcription factor: ZNF664 (zinc finger protein 664)
Species: Homo sapiens
Database: ChEA3 tissue library, prostate
Content: genes co-expressed with the factor in samples of this tissue

Co-expressed genes (300):
TSLIG3B, ZNF24, FAM199X, SLC30A9, MLEC, C2CD5, ATXN7L3B, ZBTB41, UBFD1, TMED2, RCBTB1, CUL5, ZNF770, UHMK1, IPO8, RPAP3, ARL6IP1, FRG1BP, GXYLT1, SUZ12, ETNK1, SCYL2, UBE2K, ATP6V1A, CMTM4,
ZDHHC23, HDHD2, ZNF92, UNC119B, ARL1, PCMTD2, PHF6, DENR, SNX4, DIRAS1, LMBRD2, BLTP3B, DCTN4, OR8A1, C5orf24, UBP1, TAF9B, ELMOD2, RTN3, SMARCE1, TWF1, LANCL1, ZNF607, SHTN1, ZBTB26,
SPIN3, ZNF146, EIF4B, ABHD10, RBM12, RAB39B, SDHC, SOCS7, MATR3, RMND5A, DYNLL2, TOMM20, SS18L1, RHOT1, GABPA, ZNF107, CGGBP1, ADNP, FOXA1, CDKN1B, HNRNPK, SRP9, RP11-835E18.4, NAP1L1, CAPRIN1,
EIF2AK1, PRRC1, MBTPS2, OSBPL8, ZNF658B, SEPTIN3, NUDT21, TOP2B, JADE3, HMGN1, CS, CCSAP, OXCT1, GNS, TMED10, GTF2IP4, NBR1, CNOT6, RFXAP, IREB2, HNRNPA1, TBCEL, GLYR1, ERI2, FAM76B,
CRACD, PABIR2, FANCF, PCDHB2, SUDS3, TRIQK, H3-3A, HNRNPA1P16, DDX6, HNRNPH2, TMBIM6, PRKAA1, CCDC47, PCDHB8, SELENOI, ZNF260, FNBP1L, RTL6, IARS2, CUL4B, PRKAR1A, KLHL12, MIER3, PPP2R5C, ZNF582,
BBS10, DLG3, EPB41L4B, ZNF138, ZNF595, ZNF420, DCAF7, ABCA3, KIF3B, TSPYL4, GABRB3, TMEM123, DNAJC14, RRM2B, SEC23IP, TAF15, CDK5R1, STT3B, TIGD7, ZFP91, ZNF625-ZNF20, TCAIM, PABPC1, USP22, ALG10B,
CASKIN1, NEK4, UBL3, PANK3, ERLIN2, KRAS, XPO1, RAB6B, MOAP1, H2AZ2, EXOC5, DCAF12, CERS6, PDIA3, ZHX1, VAMP7, NAA50, WASF3, GTF2A1, MTFR1, PREPL, FAM168B, PACSIN1, NCBP2, GFM1,
NUP210, SAXO6, HSDL1, MYEF2, ST13, ENTREP2, TRIM37, NFYA, TMTC4, ZBTB14, MLLT10P1, UBXN2B, ELAPOR2, NUCKS1, UBXN7, WDR82, ZNF682, TOX3, ZNF678, HOXC6, PFKM, FAM20B, CASK, ACTR6, CD164,
NFXL1, STRBP, ZNF443, RCN2, SESN3, ZBTB33, ADNP2, TMEM263, PIP4K2B, AIFM1, FAN1, ATP7A, CERS1, FRG1DP, WDR88, SCARB2, SLC25A40, EDA, ARF3, MMUT, BTBD1, ACAT1, USP13, OSTCP1, KBTBD3,
FECH, GANAB, BCOR, PAPSS1, KIF5B, RRN3, ZMYND11, RPL6, FAR1, OSBP, RBM15B, CDK19, ZNF730, BP-2171C21.6, CBX5, IMPACT, ETFRF1, ALCAM, MBTD1, PDS5A, SEL1L, CREBZF, CMTR2, ZNF84, LARP4,
KIF1A, EAF1, NIPSNAP2, CTD-2561J22.2, UBE4A, PEX19, CAND1, TOMM70, HNRNPC, SLAIN1, RAD21, HOOK1, RAD23B, CREBL2, ALDH6A1, NUP133, TOM1L1, MOB1B, PITPNA, APH1B, FYTTD1, DARS2, HDAC2, ZNF736, APPL1,
PATZ1, MIA3, RC3H2, RBBP9, PANX3, FAM120A, PHTF2, ZDHHC20, TTC41P, CCDC117, APPBP2, CBX3, PAICS, SLC39A6, SEPSECS, FRG1GP, MED1, AGPAT3, TBC1D5, DHX40, THAP5, SNRNP200, TMEM135, IDH1, HIBADH
